Compounds and their targets, DrugCentral
Organism: Trypanosoma brucei brucei

clomipramine: Trypanothione reductase (TPR; pIC50 5.47; enzyme)
pamidronic acid: Hypoxanthine-guanine phosphoribosyltransferase (HGPRT; pKi 4.3; enzyme)
pyrimethamine: Bifunctional dihydrofolate reductase-thymidylate synthase (Q27783; pKi 7.959; enzyme)
suramin: ATP-dependent 6-phosphofructokinase (pfk; pIC50 5.52; kinase)
trimethoprim: Bifunctional dihydrofolate reductase-thymidylate synthase (Q27783; pKi 8; enzyme)
